# TG(20:3(5Z,8Z,11Z)/22:5(7Z,10Z,13Z,16Z,19Z)/20:2n6)

Organism: Homo sapiens
Source: Harmonizome dataset HMDB Metabolites of Enzymes
Set type: metabolite
Association: protein-metabolite associations by manual literature curation
Measurement: association by literature curation

Genes (34):
PNLIPRP2, CETP, LPL, LIPG, CEL, PNPLA4, PLB1, MOGAT1, LIPF, DGAT1, APOE, MOGAT3, APOB, SLC27A1, LIPE, APOA5, MTTP, CPT1A, CD36, LIPA, PNLIP, APOA4, MGLL, MOGAT2, APOC3,
CPT2, PNPLA3, PNLIPRP1, CES1, P4HB, CPT1B, APOA1, DGAT2, LIPC

Link: http://www.hmdb.ca/metabolites/HMDB51360
